Organism: Mus musculus
Source: miEAA, GO Annotations indirect mature

microRNAs (17):
mmu-miR-1199-5p, mmu-miR-125b-2-3p, mmu-miR-142a-5p, mmu-miR-146a-5p, mmu-miR-146b-5p, mmu-miR-149-5p, mmu-miR-224-5p, mmu-miR-24-3p, mmu-miR-3065-5p, mmu-miR-3074-2-3p, mmu-miR-335-3p, mmu-miR-3473c, mmu-miR-3473d, mmu-miR-466l-3p, mmu-miR-540-3p, mmu-miR-674-5p, mmu-miR-677-5p

microRNA set: positive regulation of toll-like receptor 7 signaling pathway (GO:0034157)
